Organism: Homo sapiens
Source: Enrichr library Rare Diseases AutoRIF ARCHS4 Predictions
Set type: genes associated with a disease
Resource: https://amp.pharm.mssm.edu/geneshot/

Genes (200):
DRICH1, OR7E156P, PAGE2B, MEIKIN, CCDC196, SPATA31A1, ODF1, C21orf140, GTSF1L, ZMYND15, OVOL2, STK31, CTA-246H3.8, TXNDC2, TPD52L3, CXCL16, FNIP2, PRNT, TDRD10, HOMER2P1, DCAF4L2, RBM46, C3orf22, TDRD9, KANK1,
LILRB4, FLVCR2, TNF, ZNF541, SPATA31D1, RNF148, CXCL1, COX8C, ICAM1, C20orf173, ELOA, SPDYA, TRMT5, TPPP2, PRM2, IER3, CXCL8, RP11-403F21.4, OSGIN1, SLC25A31, SPATA31A3, CRISP2, KIF2B, RGS22, TSKS,
TOPAZ1, KCNV2, IL1B, MS4A14, DMRTB1, AC004381.6, HERC5, MEIOC, ADAM6, RP11-266L9.3, MMP19, U51561.1, DNAJB7, TRIM42, LRTM3, RP11-114H24.2, ZIM2, HSFY1P1, IL10, RP11-566K19.5, SMC1B, GPR84, GTF2IP12, SSMEM1, TP53TG3,
HORMAD1, TBATA, SPATA31A5, KMO, ACSBG2, IRAK2, TBC1D28, MSC, ETNK2, RP11-384K6.6, SPATA31F2P, SOFU1, TEX56P, NSUN4, SPATA31C2, TSSK6, SPPL2C, FNDC8, TEX55, RP11-98J23.1, MARCHF10, SPO11, RP11-486O13.5, RNF151, AKNAD1,
GK, RNASE11, MAJIN, SYCP1, ZC3H12A, TSSK1B, ACTL7A, IL1RN, RNF133, ZCWPW1, TDRD6, AXDND1, SPATA22, MAEL, DRAM1, CCDC54, PGK2, CTSL, TMEM191A, C2orf78, PRDX1, CST13P, HORMAD2, USP6, FAM209B,
PPP1R2C, HMGB4, LRRC74A, DMRTC2, SPATA31D5P, COXFA4L3, CABS1, UBE2U, CTC-441N14.4, H1-7, ACKR5, GARIN1B, INCA1, CD83, VCY, SPZ1, VCY1B, TBC1D3F, RNF19B, PHF7, CXCL3, ANKRD26P1, AMPD3, RP11-1379J22.7, OR7E104P,
OR7E101P, AC130709.1, DCAF4L1, UBXN8, TEX44, CTAGE1, RP11-404K5.2, SOD2, GARIN4, SPEM1, SPATC1, SOX30, CPAP, RP11-726G1.1, RNF17, AKAP4, RP11-527L4.9, RP11-360D2.1, RP11-322N21.2, PRM1, CAPZA3, SPATA3, SPATA31E1, NPC2, RAD51AP2,
SERPINB2, RGPD3, TEX13D, DNAJB8, HDGFL1, SLC6A10P, SPATA31C1, TMCO5B, TMCO2, CFAP99, FSCB, TCP11, PLAUR, RP11-249L12.1, SSUH2, CALR3, RP11-402G3.5, LRRC37A6P, RP11-798K23.3, DDX4, SPANXN1, RP11-526D8.7, NINJ1, SMCP, RAD21L1

Gene list: Y chromosome deletions
